# WW Rsp5 WWP

Organism: Homo sapiens
Source: Enrichr library Pfam InterPro Domains
Set type: genes whose proteins contain a domain or belong to a family
Resource: ftp://ftp.ebi.ac.uk/pub/databases/interpro/

Genes (46):
APBB1 APBB2 ARHGAP12 ARHGAP27 ARHGAP39 BAG3 CEP164 CMTR1 DGCR8 DMD DRP2 FNBP4 GAS7 HECW1 HECW2 IPR001202 IQGAP1 ITCH MAGI1 MAGI2 MAGI3 NEDD4 NEDD4L PCIF1 PIN1
PLEKHA5 PLEKHA7 PQBP1 PRPF40B SAV1 SETD2 SMURF1 SMURF2 STXBP4 TCERG1 TCERG1L UTRN WAC WBP4 WWC1 WWC2 WWOX WWP1 WWP2 WWTR1 YAP1
